Organism: Homo sapiens
Source: DSigDB
Evidence: Therapeutic Target Database

Inhibitor (4):
- GABRB2 (gamma-aminobutyric acid type A receptor subunit beta2)
- GABRG2 (gamma-aminobutyric acid type A receptor subunit gamma2)
- GLRA1 (glycine receptor alpha 1)
- GLRB (glycine receptor beta)

Compound: CHEMBL438794
